# vitamin B12 deficiency

Organism: Rattus norvegicus
Source: Alliance of Genome Resources disease annotations
Evidence codes: IDA direct assay; IEA electronic annotation; IEP expression pattern

A vitamin metabolic disorder that results from low blood levels of vitamin B12.

Associated genes (8):
- Gpx3 (glutathione peroxidase 3): marker via orthology, IEA based on GPX3 (Hsa)
- Fut2 (fucosyltransferase 2): implicated via orthology, IEA based on FUT2 (Hsa)
- Cfl1 (cofilin 1): marker, IEP PMID:25982389
- Calr (calreticulin): marker, IEP PMID:25982389
- Mtr (5-methyltetrahydrofolate-homocysteine methyltransferase): marker, IEP PMID:14646334
- Cd40lg (CD40 ligand): implicated, IDA PMID:16716410
- Pon1 (paraoxonase 1): marker via orthology, IEA based on PON1 (Hsa)
- Cbs (cystathionine beta synthase): marker, IEP PMID:2732804

Further genes annotated to more specific terms (6):
- Thap11 (THAP domain containing 11)
- Prdx1 (peroxiredoxin 1)
- Mmachc (metabolism of cobalamin associated C)
- Tcn2 (transcobalamin 2)
- Cblif (cobalamin binding intrinsic factor)
- Prdx1l1 (peroxiredoxin 1-like 1)

Identifier: DOID:0050731
Synonyms: cobalamin deficiency; hypocobalaminemia; vitamin B12 deficiencies
Parent terms: is a vitamin metabolic disorder; is a Vitamin B Deficiency
Child terms with annotated genes: methylmalonic aciduria and homocystinuria type cblC (4); congenital intrinsic factor deficiency (1); transcobalamin II deficiency (1); pernicious anemia (1)
